# intercalated disc

Organism: Rattus norvegicus
Source: Gene Ontology annotations
Aspect: cellular component
Evidence codes: IBA biological aspect of ancestor; IDA direct assay; IEA electronic annotation; ISO sequence orthology; ISS sequence or structural similarity

A complex cell-cell junction at which myofibrils terminate in cardiomyocytes; mediates mechanical and electrochemical integration between individual cardiomyocytes. The intercalated disc contains regions of tight mechanical attachment (fasciae adherentes and desmosomes) and electrical coupling (gap junctions) between adjacent cells.

Genes annotated directly (33):
- AABR07034767.1: located in, IEA
- Adra1b (adrenoceptor alpha 1B): located in, IDA PMID:18467629
- Akap6 (A-kinase anchoring protein 6): located in, IDA (part of regular ventricular cardiac myocyte) PMID:9679148
- Ank3 (ankyrin 3): located in, IDA (part of cardiac muscle cell) PMID:15579534; IDA PMID:20467587; IEA; ISO
- Ankrd23 (ankyrin repeat domain 23): located in, IDA PMID:14583192
- Anxa5 (annexin A5): located in, IDA PMID:1833446
- Anxa6 (annexin A6): located in, IDA PMID:8252600
- Atp1a1 (ATPase Na+/K+ transporting subunit alpha 1): located in, IDA (part of cardiac muscle cell) PMID:17442282
- Atp1a2 (ATPase Na+/K+ transporting subunit alpha 2): located in, IDA (part of cardiac muscle cell) PMID:17442282
- Cav3 (caveolin 3): located in, IDA PMID:15961389
- Cdh2 (cadherin 2): is active in, IBA | located in, IDA (part of cardiac muscle cell) PMID:15579534; IDA PMID:25332002; ISO
- Ctnnb1 (catenin beta 1): located in, IDA PMID:25586361; ISO
- Cxadr (CXADR cell adhesion molecule): is active in, IBA | located in, ISO
- Des (desmin): located in, ISS; ISO
- Dsg2 (desmoglein 2): located in, IDA PMID:25332002; ISO
- Dsp (desmoplakin): is active in, IBA | located in, IEA; ISO
- Fgf13 (fibroblast growth factor 13): located in, ISS; IEA; ISO
- Fxyd1 (FXYD domain-containing ion transport regulator 1): located in, IDA PMID:23532852
- Gja1 (gap junction protein, alpha 1): located in, IDA PMID:25332002; ISO
- Hamp (hepcidin antimicrobial peptide): located in, IDA PMID:17363462
- Kcna5 (potassium voltage-gated channel subfamily A member 5): is active in, IBA | located in, IDA PMID:20357183; IEA; ISO
- Kcnj11 (potassium inwardly-rectifying channel, subfamily J, member 11): located in, IDA PMID:23066018
- Kcnj2 (potassium inwardly-rectifying channel, subfamily J, member 2): located in, IDA PMID:23640888
- Pak1 (p21 (RAC1) activated kinase 1): located in, IDA PMID:14670848
- Pkp2 (plakophilin 2): is active in, IBA | located in, IDA PMID:19661460; IEA; ISO
- Ptk2 (protein tyrosine kinase 2): located in, IDA PMID:18194601
- Scn5a (sodium voltage-gated channel alpha subunit 5): located in, IDA (part of cardiac muscle cell) PMID:15579534; IDA PMID:15579534; IDA PMID:18180363; IDA PMID:19661460; 3 more
- Slc2a1 (solute carrier family 2 member 1): located in, IDA PMID:8214053
- Slc4a1 (solute carrier family 4 member 1 (Diego blood group)): located in, IDA PMID:12898519
- Slc8a1 (solute carrier family 8 member A1): located in, IDA (part of regular ventricular cardiac myocyte) PMID:1514597
- Slc9a1 (solute carrier family 9 member A1): located in, IDA PMID:20868366
- Sptbn4 (spectrin, beta, non-erythrocytic 4): located in, ISS; IEA; ISO
- Vcl (vinculin): located in, IDA (part of regular ventricular cardiac myocyte) PMID:1514597; IEA

Genes annotated directly: located in, IEA; ISO (11):
- Dsc2 (desmocollin 2)
- Fhod1 (formin homology 2 domain containing 1)
- Myh1 (myosin heavy chain 1)
- Ctnna1 (catenin alpha 1)
- Itgb6 (integrin subunit beta 6)
- Rangrf (RAN guanine nucleotide release factor)
- Pik3ca (phosphatidylinositol-4,5-bisphosphate 3-kinase, catalytic subunit alpha)
- Atp1b1 (ATPase Na+/K+ transporting subunit beta 1)
- Ank2 (ankyrin 2)
- Gja5 (gap junction protein, alpha 5)
- Vamp5 (vesicle-associated membrane protein 5)

Genes annotated directly: located in, ISO (18):
Atp2a2, Camk2d, Capzb, Dst, Itgb1, Jup, Kcnk2, Obscn, Pgm5, Prkca, Scn1a, Scn1b, Scn2a, Scn4b, Slc31a1, Tjp1, Tmem65, Xirp1

Further genes annotated to more specific terms (5):
Actn1 Ctnna3 Nrap Sptan1 Tln2

Identifier: GO:0014704
Synonyms: intercalated disk
Parent terms: is a cell-cell contact zone
Child terms with annotated genes: fascia adherens (13)
